Relations of Homo sapiens PPFIA1 in curated interaction databases, through Pathway Commons

PPFIA1 interacts with ACTB (IntAct/BioGRID) [PMID 30021884]; ACTN1 (BioGRID) [PMID 35831314]; ADRA1D (IntAct) [PMID 26617989]; AGTPBP1 (IntAct/BioGRID/HPRD) [PMID 16713569]; AMOT (IntAct/BioGRID) [PMID 24255178]; APEX1 (BioGRID) [PMID 28986522]; ARF6 (BioGRID) [PMID 34079125, 35844135]; ARL13B (BioGRID) [PMID 35844135]; ARL14 (BioGRID) [PMID 35844135]; ARL4C (BioGRID) [PMID 35844135]; ATF1 (BioGRID) [PMID 29884807]; ATG16L1 (BioGRID) [PMID 37689310]; AURKB (BioGRID) [PMID 23443559]; BCAR1 (BioGRID) [PMID 33001583]; BRCA1 (BioGRID) [PMID 25184681]; BRD4 (BioGRID) [PMID 31239290]; BRF1 (BioGRID) [PMID 30413534]; BRK1 (BioGRID) [PMID 33961781]; BRPF3 (BioGRID) [PMID 31753913]; BTNL9 (BioGRID) [PMID 33961781]; C11orf52 (BioGRID) [PMID 34079125]; CACNG2 (IntAct) [PMID 9647694, 11931740]; CAGE1 (BioGRID) [PMID 21516116]; CAPZB (BioGRID) [PMID 35271311]; CARTPT (BioGRID) [PMID 33961781].
PPFIA1 interacts with CAST (HPRD) [PMID 12923177]; CAV1 (BioGRID) [PMID 34079125]; CCDC120 (IntAct/BioGRID) [PMID 28514442]; CCNH (IntAct/BioGRID) [PMID 25416956, 29892012, 31515488]; CDC14A (BioGRID) [PMID 28675297]; CDC42 (BioGRID) [PMID 31871319]; CDC5L (IntAct/BioGRID) [PMID 20467437]; CDK18 (IntAct/BioGRID) [PMID 32296183]; CDKN1A (BioGRID) [PMID 23443559]; CEP70 (IntAct/BioGRID) [PMID 19060904]; CFTR (IntAct) [PMID 36012204]; CLTC (BioGRID) [PMID 35831314]; CNKSR1 (BioGRID) [PMID 34187934]; CNTROB (IntAct) [PMID 35709258]; CTDP1 (IntAct/BioGRID) [PMID 31240132]; CTNNAL1 (IntAct) [PMID 21115837]; CUL2 (IntAct/BioGRID) [PMID 21145461]; CXADR (BioGRID) [PMID 34079125]; CYP4X1 (IntAct/BioGRID) [PMID 26186194, 28514442, 33961781]; DIRAS3 (BioGRID) [PMID 34079125]; DNAJC5 (IntAct/BioGRID) [PMID 29997244, 33957083]; DROSHA (BioGRID) [PMID 24778252]; DTNB (IntAct/BioGRID) [PMID 25416956, 29892012, 31515488, 33961781]; DYNC1I2 (IntAct/BioGRID) [PMID 32296183]; DYRK1A (BioGRID) [PMID 30979931].
PPFIA1 interacts with EBAG9 (BioGRID) [PMID 34079125]; EGLN3 (BioGRID) [PMID 26972000]; ELOA (IntAct/BioGRID) [PMID 32296183]; EPB41L4A (BioGRID) [PMID 34079125]; EPB41L5 (BioGRID) [PMID 33961781]; ERC1 (HPRD) [PMID 12923177]; ERC2 (BIND/BioGRID) [PMID 12923177]; ESR1 (IntAct/BioGRID) [PMID 31527615]; ESR2 (BioGRID) [PMID 29509190]; EXOC8 (IntAct/BioGRID) [PMID 28514442, 33961781]; FAM161A (IntAct/BioGRID) [PMID 25416956, 29892012]; FGFR1 (IntAct/BioGRID) [PMID 35384245]; FGFR4 (IntAct/BioGRID) [PMID 35384245]; FLOT1 (BioGRID) [PMID 34079125]; FUS (BioGRID) [PMID 29884807]; FZR1 (BioGRID) [PMID 33306668]; GAS8 (IntAct/BioGRID) [PMID 32296183]; GBA2 (IntAct/BioGRID) [PMID 26496610]; GIT1 (BIND/BioGRID/HPRD) [PMID 12629171, 12923177, 17898078]; GJA1 (BioGRID) [PMID 34079125]; GJD3 (BioGRID) [PMID 34079125]; GPS2 (IntAct/BioGRID) [PMID 26186194, 28514442, 33961781]; GRIP2 (BioGRID/HPRD) [PMID 12629171, 12923177]; GSK3A (BioGRID) [PMID 36779422]; GSK3B (BioGRID) [PMID 36779422].
PPFIA1 interacts with H1-4 (BioGRID) [PMID 35831314]; HAT1 (BioGRID) [PMID 35831314]; HDAC1 (BioGRID) [PMID 34709266]; HDLBP (BioGRID) [PMID 36244648]; HOOK2 (IntAct) [PMID 34882091]; HOOK3 (BioGRID) [PMID 35831314]; HRAS (BioGRID) [PMID 30639242]; IKBKG (BioGRID) [PMID 22863883]; IL17RE (IntAct/BioGRID) [PMID 28514442]; ING4 (IntAct/BioGRID) [PMID 16973615, 17363573]; IPO9 (BioGRID) [PMID 35831314]; KCNK3 (IntAct) [PMID 36012204]; KDM1A (BioGRID) [PMID 34709266]; KIAA1549L (IntAct) [PMID 10896157]; KIF7 (BioGRID) [PMID 33961781]; KRAS (IntAct/BioGRID) [PMID 30194290, 30639242, 34079125]; KRT18 (BioGRID) [PMID 34079125]; KRT37 (BioGRID) [PMID 33961781]; LAMP1 (BioGRID) [PMID 34079125]; LAMTOR1 (BioGRID) [PMID 34079125]; LATS2 (BioGRID) [PMID 24255178]; LCK (BioGRID) [PMID 34079125]; LLGL2 (IntAct/BioGRID) [PMID 28514442, 33961781]; LNX1 (BioGRID) [PMID 29121065]; LRRK2 (IntAct) [PMID 31046837].
PPFIA1 interacts with LTK (IntAct/BioGRID) [PMID 35384245]; LYN (BioGRID) [PMID 34079125]; MAGEA9 (BioGRID) [PMID 33961781]; MAGEA9B (BioGRID) [PMID 33961781]; MAPK6 (IntAct/BioGRID) [PMID 26972000]; MARCKS (BioGRID) [PMID 34079125]; MBIP (IntAct/BioGRID/HPRD) [PMID 16189514, 19060904]; MTM1 (BioGRID) [PMID 28675297]; MYCN (BioGRID) [PMID 35013218]; NCOA2 (BioGRID/HPRD) [PMID 11931740]; NDN (IntAct/BioGRID) [PMID 24722188]; NF2 (IntAct/BioGRID) [PMID 28514442, 33961781]; NRAS (IntAct/BioGRID) [PMID 30194290, 30639242]; NTRK1 (IntAct/BioGRID) [PMID 25921289, 35384245]; NTRK2 (IntAct/BioGRID) [PMID 35384245]; OCLN (BioGRID) [PMID 34079125]; ONECUT1 (BIND) [PMID 14988562]; OSBP (BioGRID) [PMID 26344197]; PDIA6 (BioGRID) [PMID 35831314]; PHAF1 (IntAct/BioGRID) [PMID 26186194, 28514442, 33961781]; PHF21A (BioGRID) [PMID 34709266]; PICK1 (BioGRID) [PMID 33961781]; PIK3R1 (BioGRID) [PMID 26839216]; PIP4K2C (BioGRID) [PMID 35831314]; PLEKHA4 (BioGRID) [PMID 31091453].
PPFIA1 interacts with POLA2 (BioGRID) [PMID 35831314]; PPFIA2 (BioGRID/HPRD) [PMID 9624153]; PPFIA3 (BioGRID/HPRD) [PMID 9624153]; PPFIBP1 (BioGRID/HPRD) [PMID 9624153]; PPFIBP2 (BioGRID/HPRD) [PMID 9624153]; PPP2CA (IntAct/BioGRID) [PMID 18782753, 19156129, 26496610, 27880917, 28330616, 35271311]; PPP2CB (IntAct/BioGRID) [PMID 19156129, 26186194, 26496610, 27880917, 28514442, 33961781]; PPP2R1A (IntAct/BioGRID) [PMID 18782753, 19156129, 23443559, 26496610, 28330616, 33961781]; PPP2R5A (IntAct/BioGRID) [PMID 32296183]; PPP2R5D (IntAct/BioGRID/HPRD) [PMID 16189514, 26496610, 29892012]; PPP4C (BioGRID) [PMID 33961781]; PRIM1 (BioGRID) [PMID 35831314]; PRKN (BioGRID) [PMID 35256949, 35509820]; PSMC4 (BioGRID) [PMID 22863883]; PSMD1 (BioGRID) [PMID 22863883]; PSMD11 (BioGRID) [PMID 35831314]; PSMD13 (BioGRID) [PMID 22863883]; PSMD8 (BioGRID) [PMID 22863883]; PTPN11 (IntAct) [PMID 35384245]; PTPRC (HPRD) [PMID 9624153]; PTPRD (BioGRID/HPRD) [PMID 8524829, 9624153]; PTPRF (IntAct/BioGRID/HPRD) [PMID 7796809, 8524829, 9624153, 27880917]; PTPRS (IntAct/BioGRID/HPRD) [PMID 8524829, 9624153, 27880917]; PURA (BioGRID) [PMID 35831314]; RAB11A (BioGRID) [PMID 34079125].
PPFIA1 interacts with RAB2A (BioGRID) [PMID 34079125]; RAB35 (BioGRID) [PMID 34079125]; RAB9A (BioGRID) [PMID 34079125]; RAC1 (BioGRID) [PMID 31871319]; RAC2 (BioGRID) [PMID 31871319]; RAC3 (BioGRID) [PMID 31871319]; RAF1 (BioGRID) [PMID 36244648]; RCOR1 (BioGRID) [PMID 34709266]; RHOA (BioGRID) [PMID 31871319]; RHOB (BioGRID) [PMID 31871319, 34079125]; RHOC (BioGRID) [PMID 31871319]; RHOD (BioGRID) [PMID 31871319]; RHOF (BioGRID) [PMID 31871319]; RHOG (BioGRID) [PMID 31871319]; RHOH (BioGRID) [PMID 31871319]; RHOJ (BioGRID) [PMID 31871319]; RHOQ (BioGRID) [PMID 31871319]; RHOU (BioGRID) [PMID 31871319]; RHOV (BioGRID) [PMID 31871319]; RND1 (BioGRID) [PMID 31871319]; RND2 (BioGRID) [PMID 31871319]; RND3 (BioGRID) [PMID 31871319]; RNH1 (BioGRID) [PMID 35831314]; RPAP3 (BioGRID) [PMID 35831314]; RPS10 (BioGRID) [PMID 35831314].
PPFIA1 interacts with SERPINB2 (IntAct/BioGRID) [PMID 28514442, 33961781]; SFN (IntAct/BioGRID) [PMID 35831314, 36931259]; SMYD2 (BioGRID) [PMID 35831314]; SPTAN1 (BioGRID) [PMID 22863883]; ST13 (BioGRID) [PMID 35831314]; STAU1 (BioGRID) [PMID 36232890]; STX11 (IntAct/BioGRID) [PMID 28514442, 33961781]; STX6 (BioGRID) [PMID 34079125]; STX7 (BioGRID) [PMID 34079125]; TBC1D9B (BioGRID) [PMID 35831314]; TIPARP (BioGRID) [PMID 35439318]; TNIP2 (BioGRID) [PMID 27609421]; TNNT1 (IntAct/BioGRID/HPRD) [PMID 16189514]; TOLLIP (BioGRID) [PMID 33545068]; TPGS1 (BioGRID) [PMID 33961781]; TRIM25 (BioGRID) [PMID 29117863]; TRIM67 (BioGRID) [PMID 36215168]; TTC9B (IntAct/BioGRID) [PMID 28514442, 33961781]; TUBG1 (IntAct/BioGRID) [PMID 26496610]; TULP3 (BioGRID) [PMID 33187986]; TXLNA (IntAct/BioGRID) [PMID 25416956, 29892012, 31515488]; UBE3A (BioGRID) [PMID 35831314]; USP7 (BioGRID) [PMID 36243803]; VIRMA (BioGRID) [PMID 29507755]; VPS33A (BioGRID) [PMID 29778605].
PPFIA1 interacts with VPS33B (BioGRID) [PMID 29778605]; WASF3 (HPRD) [PMID 12923177]; WHAMMP3 (BioGRID) [PMID 33961781]; XRCC1 (IntAct/BioGRID) [PMID 26496610]; YWHAB (IntAct/BioGRID) [PMID 24255178, 28514442, 33961781, 36931259]; YWHAE (BioGRID) [PMID 35271311, 35831314]; YWHAG (IntAct/BioGRID/HPRD) [PMID 15324660, 28514442, 33961781, 35271311, 36931259]; YWHAH (IntAct/BioGRID) [PMID 28514442, 33961781, 36931259]; YWHAQ (IntAct/BioGRID) [PMID 28514442, 33961781, 35831314, 36931259]; YWHAZ (IntAct/BioGRID) [PMID 28514442, 33961781]; ZFPL1 (BioGRID) [PMID 34079125]; ZRANB1 (BioGRID) [PMID 35944360].